Gene set: establishment or maintenance of epithelial cell apical/basal polarity (GO:0045197)
Species: Drosophila melanogaster
Database: FlyEnrichr library GO Biological Process GeneRIF Predicted zscore
Set type: genes predicted for the term from their co-expression with genes already linked to it

Genes (44):
- Tnks (tankyrase)
- fz2 (frizzled 2)
- TBPH (TAR DNA-binding protein-43 homolog)
- ed (echinoid)
- fz (frizzled)
- gukh (GUK-holder)
- EcR (Ecdysone receptor)
- S (Star)
- pon (partner of numb)
- numb (numb)
- DCP2 (Decapping protein 2)
- ths (thisbe)
- noc (no ocelli)
- PlexB (Plexin B)
- wde (windei)
- mirr (mirror)
- sdk (sidekick)
- Utx (Utx histone demethylase)
- N (Notch)
- emc (extra macrochaetae)
- Sxl (Sex lethal)
- jing (jing)
- Psi (P-element somatic inhibitor)
- brat (brain tumor)
- trn (tartan)
- rump (rumpelstiltskin)
- CtBP (C-terminal Binding Protein)
- stau (staufen)
- ewg (erect wing)
- RhoGAPp190 (Rho GTPase activating protein p190)
- grh (grainy head)
- zld (zelda)
- seq (sequoia)
- AGO1 (Argonaute-1)
- Delta (delta)
- chn (charlatan)
- Wnt5 (Wnt oncogene analog 5)
- shg (shotgun)
- Pc (Polycomb)
- dlp (dally-like)
- pyd (polychaetoid)
- Gug (Grunge)
- Eph (Eph receptor tyrosine kinase)
- Inx2 (Innexin 2)
